Organism: Homo sapiens
Source: miEAA, GO Annotations indirect mature

microRNAs (580):
hsa-miR-573, hsa-miR-1468-3p, hsa-miR-548f-5p, hsa-miR-30b-5p, hsa-miR-654-5p, hsa-miR-608, hsa-miR-20a-5p, hsa-miR-637, hsa-miR-296-3p, hsa-miR-105-5p, hsa-miR-4668-3p, hsa-miR-1343-3p, hsa-miR-9-5p, hsa-miR-569, hsa-miR-519d-3p, hsa-miR-425-3p, hsa-let-7i-5p, hsa-miR-7154-3p, hsa-miR-615-3p, hsa-miR-122b-5p, hsa-miR-4286, hsa-miR-6731-5p, hsa-miR-6734-3p, hsa-miR-520a-5p, hsa-miR-4715-3p,
hsa-miR-3180-5p, hsa-miR-7110-5p, hsa-miR-5088-5p, hsa-miR-4691-3p, hsa-miR-7151-3p, hsa-miR-5197-3p, hsa-miR-1248, hsa-miR-4318, hsa-miR-3927-3p, hsa-miR-497-3p, hsa-miR-4488, hsa-miR-6808-5p, hsa-miR-6832-5p, hsa-miR-185-3p, hsa-miR-365b-5p, hsa-miR-6802-3p, hsa-miR-1264, hsa-miR-6885-3p, hsa-miR-22-3p, hsa-miR-363-3p, hsa-miR-194-5p, hsa-miR-1252-3p, hsa-miR-607, hsa-miR-512-3p, hsa-miR-3666,
hsa-miR-208a-5p, hsa-miR-30e-5p, hsa-miR-5195-5p, hsa-miR-625-5p, hsa-miR-4790-5p, hsa-miR-486-3p, hsa-miR-4728-5p, hsa-miR-4768-3p, hsa-miR-16-5p, hsa-miR-513b-3p, hsa-miR-153-5p, hsa-miR-361-5p, hsa-miR-1266-5p, hsa-miR-498-5p, hsa-miR-6742-5p, hsa-miR-140-5p, hsa-miR-1207-5p, hsa-miR-7-5p, hsa-miR-4692, hsa-miR-4671-3p, hsa-miR-516a-5p, hsa-miR-4693-3p, hsa-miR-130b-5p, hsa-miR-6770-5p, hsa-miR-6792-3p,
hsa-miR-875-3p, hsa-miR-4423-5p, hsa-miR-6825-5p, hsa-miR-4518, hsa-miR-6882-3p, hsa-let-7c-5p, hsa-miR-616-5p, hsa-miR-1275, hsa-let-7a-5p, hsa-miR-5692a, hsa-miR-16-1-3p, hsa-miR-6783-3p, hsa-miR-488-5p, hsa-miR-6855-5p, hsa-miR-6812-5p, hsa-miR-4468, hsa-miR-6735-3p, hsa-miR-6863, hsa-miR-3609, hsa-miR-6890-3p, hsa-miR-6720-3p, hsa-miR-137-3p, hsa-miR-362-5p, hsa-miR-4755-3p, hsa-miR-3184-5p,
hsa-miR-23a-3p, hsa-miR-19a-3p, hsa-miR-15b-5p, hsa-miR-525-5p, hsa-miR-5193, hsa-miR-5695, hsa-miR-4428, hsa-miR-8079, hsa-miR-26b-5p, hsa-miR-5698, hsa-miR-7111-5p, hsa-miR-181a-5p, hsa-miR-574-3p, hsa-miR-410-3p, hsa-miR-6872-3p, hsa-miR-7853-5p, hsa-miR-596, hsa-miR-1229-3p, hsa-miR-100-5p, hsa-miR-4295, hsa-miR-1271-3p, hsa-miR-3659, hsa-miR-4457, hsa-miR-4659b-3p, hsa-miR-8052,
hsa-miR-4315, hsa-miR-708-5p, hsa-miR-4756-5p, hsa-miR-3664-3p, hsa-miR-17-3p, hsa-miR-342-5p, hsa-miR-6782-5p, hsa-miR-27a-3p, hsa-let-7f-2-3p, hsa-miR-4656, hsa-miR-1225-3p, hsa-miR-6728-5p, hsa-miR-6809-3p, hsa-miR-6742-3p, hsa-miR-579-3p, hsa-miR-548aw, hsa-miR-6785-5p, hsa-miR-6755-5p, hsa-miR-4753-3p, hsa-miR-6809-5p, hsa-miR-3662, hsa-miR-409-3p, hsa-miR-4651, hsa-miR-3615, hsa-miR-3147,
hsa-miR-149-5p, hsa-miR-665, hsa-miR-216a-5p, hsa-miR-190a-3p, hsa-miR-148a-5p, hsa-miR-6722-3p, hsa-miR-595, hsa-miR-4465, hsa-miR-4262, hsa-miR-5011-5p, hsa-miR-526b-3p, hsa-miR-200b-3p, hsa-miR-541-3p, hsa-miR-5572, hsa-miR-512-5p, hsa-miR-1237-5p, hsa-miR-197-3p, hsa-miR-93-5p, hsa-miR-4537, hsa-miR-4438, hsa-miR-92a-2-5p, hsa-miR-4501, hsa-miR-577, hsa-miR-4758-5p, hsa-miR-4794,
hsa-miR-1276, hsa-miR-6891-5p, hsa-miR-6716-3p, hsa-miR-370-3p, hsa-miR-92a-3p, hsa-miR-4697-5p, hsa-miR-6780a-3p, hsa-miR-6812-3p, hsa-miR-6819-5p, hsa-miR-4478, hsa-miR-1224-3p, hsa-miR-301b-3p, hsa-miR-423-5p, hsa-miR-340-5p, hsa-miR-649, hsa-miR-6077, hsa-miR-381-3p, hsa-miR-656-3p, hsa-miR-101-3p, hsa-miR-6894-5p, hsa-miR-892b, hsa-miR-1910-5p, hsa-let-7b-5p, hsa-miR-4472, hsa-miR-4728-3p,
hsa-miR-21-5p, hsa-miR-373-5p, hsa-miR-1277-5p, hsa-miR-4691-5p, hsa-miR-6881-3p, hsa-miR-3606-3p, hsa-miR-6869-5p, hsa-miR-1297, hsa-miR-513a-3p, hsa-miR-30a-3p, hsa-miR-27b-3p, hsa-miR-335-3p, hsa-miR-17-5p, hsa-miR-4303, hsa-miR-4745-5p, hsa-miR-5581-3p, hsa-miR-186-3p, hsa-miR-7108-3p, hsa-miR-18a-5p, hsa-miR-2278, hsa-miR-342-3p, hsa-miR-26a-5p, hsa-miR-4779, hsa-miR-6074, hsa-miR-6779-3p,
hsa-miR-5590-3p, hsa-miR-1470, hsa-miR-371b-5p, hsa-miR-3677-5p, hsa-miR-25-3p, hsa-miR-3149, hsa-miR-222-3p, hsa-miR-7107-5p, hsa-miR-4328, hsa-miR-200c-3p, hsa-miR-4735-5p, hsa-miR-33a-5p, hsa-miR-124-3p, hsa-miR-371a-5p, hsa-miR-939-3p, hsa-miR-149-3p, hsa-miR-769-3p, hsa-miR-106a-5p, hsa-miR-4797-3p, hsa-miR-8085, hsa-miR-3116, hsa-miR-4665-5p, hsa-miR-4795-5p, hsa-miR-1304-3p, hsa-miR-367-3p,
hsa-miR-148a-3p, hsa-miR-4718, hsa-miR-4775, hsa-miR-148b-3p, hsa-miR-6841-5p, hsa-let-7d-5p, hsa-miR-3173-3p, hsa-miR-8485, hsa-miR-5681a, hsa-miR-1321, hsa-miR-5010-5p, hsa-miR-574-5p, hsa-miR-4739, hsa-miR-629-5p, hsa-miR-5579-5p, hsa-miR-1537-5p, hsa-miR-152-3p, hsa-miR-6756-5p, hsa-miR-548x-5p, hsa-miR-6890-5p, hsa-miR-4476, hsa-miR-3170, hsa-miR-5696, hsa-miR-2115-5p, hsa-miR-3199,
hsa-miR-98-5p, hsa-miR-1245b-3p, hsa-miR-5590-5p, hsa-miR-1914-3p, hsa-miR-1200, hsa-miR-4713-3p, hsa-miR-1234-3p, hsa-miR-424-5p, hsa-miR-4721, hsa-miR-765, hsa-miR-4796-3p, hsa-miR-208b-5p, hsa-miR-4708-3p, hsa-miR-3157-5p, hsa-miR-6878-5p, hsa-miR-520e-3p, hsa-miR-3148, hsa-miR-2276-3p, hsa-miR-4500, hsa-miR-329-3p, hsa-miR-6889-5p, hsa-miR-6886-5p, hsa-miR-125a-5p, hsa-miR-367-5p, hsa-miR-92b-3p,
hsa-miR-6790-5p, hsa-miR-877-3p, hsa-miR-4524a-3p, hsa-miR-182-5p, hsa-miR-2277-5p, hsa-miR-4778-3p, hsa-miR-6852-5p, hsa-miR-6766-5p, hsa-miR-429, hsa-miR-486-5p, hsa-miR-139-3p, hsa-miR-4481, hsa-miR-1185-2-3p, hsa-miR-205-5p, hsa-miR-194-3p, hsa-miR-500b-3p, hsa-miR-215-5p, hsa-miR-548p, hsa-miR-4796-5p, hsa-let-7g-5p, hsa-miR-6089, hsa-miR-148b-5p, hsa-miR-663a, hsa-miR-590-3p, hsa-miR-6752-5p,
hsa-miR-4688, hsa-miR-19b-3p, hsa-miR-4803, hsa-miR-627-3p, hsa-miR-1305, hsa-miR-555, hsa-miR-2467-3p, hsa-miR-4264, hsa-miR-432-5p, hsa-miR-3173-5p, hsa-miR-578, hsa-miR-328-5p, hsa-miR-448, hsa-miR-548t-5p, hsa-miR-374a-3p, hsa-miR-6799-3p, hsa-miR-4425, hsa-miR-1238-5p, hsa-miR-1256, hsa-miR-6783-5p, hsa-miR-135b-3p, hsa-miR-6868-3p, hsa-miR-6758-5p, hsa-miR-4484, hsa-miR-4533,
hsa-miR-4324, hsa-miR-3667-3p, hsa-miR-1261, hsa-miR-92a-1-5p, hsa-miR-3175, hsa-miR-30c-5p, hsa-miR-431-5p, hsa-miR-4639-5p, hsa-miR-298, hsa-miR-93-3p, hsa-miR-30e-3p, hsa-miR-6806-5p, hsa-miR-6747-5p, hsa-miR-583, hsa-miR-6840-3p, hsa-miR-4742-3p, hsa-miR-6848-5p, hsa-miR-513b-5p, hsa-miR-548g-5p, hsa-miR-193b-3p, hsa-miR-6729-5p, hsa-let-7c-3p, hsa-miR-5094, hsa-miR-4723-5p, hsa-miR-1253,
hsa-miR-129-5p, hsa-miR-513c-3p, hsa-miR-6835-5p, hsa-miR-24-3p, hsa-miR-4658, hsa-miR-656-5p, hsa-miR-4717-5p, hsa-miR-30d-3p, hsa-miR-20b-5p, hsa-miR-6818-5p, hsa-miR-3650, hsa-miR-1245a, hsa-miR-3179, hsa-miR-4252, hsa-miR-203a-5p, hsa-miR-130a-3p, hsa-miR-6879-3p, hsa-miR-23b-3p, hsa-miR-1915-3p, hsa-miR-374b-5p, hsa-miR-139-5p, hsa-miR-3671, hsa-miR-6743-5p, hsa-miR-6894-3p, hsa-miR-3163,
hsa-miR-141-5p, hsa-miR-122-5p, hsa-miR-300, hsa-miR-4294, hsa-miR-4682, hsa-miR-6893-5p, hsa-miR-361-3p, hsa-miR-6846-5p, hsa-miR-660-3p, hsa-miR-4447, hsa-miR-1208, hsa-miR-8055, hsa-miR-664a-5p, hsa-miR-454-3p, hsa-miR-374a-5p, hsa-miR-192-5p, hsa-miR-6849-3p, hsa-miR-331-3p, hsa-miR-1909-3p, hsa-miR-3614-5p, hsa-miR-6885-5p, hsa-miR-550b-2-5p, hsa-miR-223-5p, hsa-miR-664b-3p, hsa-miR-4514,
hsa-miR-580-3p, hsa-miR-543, hsa-miR-5192, hsa-miR-1908-5p, hsa-miR-3646, hsa-miR-450b-3p, hsa-miR-155-5p, hsa-miR-193b-5p, hsa-miR-126-5p, hsa-miR-3143, hsa-miR-6738-5p, hsa-miR-186-5p, hsa-miR-6124, hsa-miR-6507-3p, hsa-miR-3922-5p, hsa-miR-412-3p, hsa-miR-30d-5p, hsa-miR-1296-3p, hsa-miR-4664-5p, hsa-miR-4458, hsa-miR-4323, hsa-miR-6867-5p, hsa-miR-550a-3-5p, hsa-miR-4329, hsa-miR-365a-5p,
hsa-miR-324-5p, hsa-miR-7847-3p, hsa-miR-561-3p, hsa-miR-4534, hsa-miR-6831-5p, hsa-miR-6821-5p, hsa-miR-6499-3p, hsa-miR-181b-5p, hsa-miR-184, hsa-miR-3613-3p, hsa-miR-29a-3p, hsa-miR-4311, hsa-miR-5089-5p, hsa-miR-335-5p, hsa-miR-32-3p, hsa-miR-181d-5p, hsa-miR-1206, hsa-miR-1227-3p, hsa-miR-125b-2-3p, hsa-miR-4649-5p, hsa-miR-4473, hsa-miR-136-5p, hsa-miR-6856-5p, hsa-miR-320a-3p, hsa-miR-3616-5p,
hsa-miR-4999-5p, hsa-miR-6874-3p, hsa-miR-6721-5p, hsa-miR-6838-3p, hsa-miR-4795-3p, hsa-miR-4706, hsa-miR-6870-5p, hsa-miR-6513-5p, hsa-miR-544b, hsa-miR-550a-5p, hsa-miR-6732-5p, hsa-miR-6876-5p, hsa-miR-4659a-3p, hsa-miR-548ah-5p, hsa-miR-8070, hsa-miR-548aj-5p, hsa-miR-130b-3p, hsa-miR-4433b-3p, hsa-miR-5697, hsa-miR-203a-3p, hsa-miR-6823-5p, hsa-miR-6842-5p, hsa-miR-5194, hsa-miR-1181, hsa-miR-6893-3p,
hsa-miR-3929, hsa-miR-6737-5p, hsa-miR-4525, hsa-miR-627-5p, hsa-miR-32-5p, hsa-miR-372-5p, hsa-miR-6887-5p, hsa-miR-484, hsa-miR-3674, hsa-miR-6515-5p, hsa-miR-548az-5p, hsa-miR-3141, hsa-miR-548at-5p, hsa-miR-4479, hsa-miR-7109-5p, hsa-miR-6787-5p, hsa-miR-30a-5p, hsa-miR-492, hsa-miR-411-5p, hsa-miR-6749-3p, hsa-miR-6764-5p, hsa-miR-1-3p, hsa-miR-144-3p, hsa-miR-142-5p, hsa-miR-3184-3p,
hsa-miR-6727-3p, hsa-miR-4435, hsa-miR-3190-3p, hsa-miR-556-5p, hsa-miR-4763-5p, hsa-miR-4517, hsa-miR-302c-5p, hsa-miR-423-3p, hsa-miR-4722-3p, hsa-miR-1306-5p, hsa-miR-526b-5p, hsa-miR-590-5p, hsa-miR-4276, hsa-miR-4763-3p, hsa-miR-4524b-3p, hsa-let-7e-5p, hsa-miR-6875-3p, hsa-miR-6083, hsa-miR-6760-3p, hsa-miR-4480, hsa-miR-1185-1-3p, hsa-miR-500a-5p, hsa-miR-4726-3p, hsa-miR-4753-5p, hsa-miR-890,
hsa-miR-216b-5p, hsa-miR-4451, hsa-miR-181c-5p, hsa-miR-940, hsa-miR-5680, hsa-miR-106b-5p, hsa-miR-4749-5p, hsa-miR-150-5p, hsa-miR-802, hsa-miR-511-3p, hsa-miR-1250-3p, hsa-miR-6777-5p, hsa-miR-4455, hsa-miR-34a-5p, hsa-miR-218-5p, hsa-miR-7155-5p, hsa-miR-4667-3p, hsa-miR-3943, hsa-miR-27b-5p, hsa-miR-6883-5p, hsa-miR-6795-5p, hsa-miR-1914-5p, hsa-miR-766-5p, hsa-miR-4469, hsa-miR-6771-3p,
hsa-miR-4443, hsa-let-7f-5p, hsa-miR-301a-3p, hsa-miR-338-5p, hsa-miR-5693

microRNA set: nuclear androgen receptor binding (GO:0050681)
